PYDC2 (Homo sapiens): relations recorded in curated interaction databases

PYDC2 interacts with NLRP1 (IntAct) [PMID 17178784]; NLRP12 (IntAct) [PMID 17178784]; NLRP2 (IntAct/HPRD) [PMID 17178784]; NLRP4 (IntAct) [PMID 17178784]; PYCARD (IntAct/HPRD) [PMID 17178784, 17339483].